Organism: Homo sapiens
Source: Harmonizome dataset HMDB Metabolites of Enzymes
Set type: metabolite
Association: protein-metabolite associations by manual literature curation
Measurement: association by literature curation

Genes (8):
IPPK SHPK NUDT4 IP6K1 NUDT11 NUDT3 MINPP1 IP6K3

Set: Myo-inositol hexakisphosphate
A myo-inositol hexakisphosphate in which each hydroxy group of myo-inositol is monophosphorylated. (Chemical Entities of Biological Interest Ontology, CHEBI_17401)
Link: http://www.hmdb.ca/metabolites/HMDB03502
